Gene list: MP_AXONAL_DYSTROPHY
Species: Mus musculus
Database: MSigDB 2026.2.Mm, Mammalian Phenotype Ontology
Description: axon degeneration that may result from genetic abnormalities or inadequate or faulty metabolism
Exact source: MP:0003225

Members (23):
- Cacna2d2 (calcium channel, voltage-dependent, alpha 2/delta subunit 2)
- 1600014C10Rik (RIKEN cDNA 1600014C10 gene)
- Dst (dystonin)
- Ighmbp2 (immunoglobulin mu DNA binding protein 2)
- Uchl1 (ubiquitin carboxy-terminal hydrolase L1)
- Klc1 (kinesin light chain 1)
- Slc12a6 (solute carrier family 12, member 6)
- Atp8a2 (ATPase, aminophospholipid transporter-like, class I, type 8A, member 2)
- Chp1 (calcineurin-like EF hand protein 1)
- Hgs (HGF-regulated tyrosine kinase substrate)
- Sptbn4 (spectrin beta, non-erythrocytic 4)
- Usp14 (ubiquitin specific peptidase 14)
- Herc2 (HECT and RLD domain containing E3 ubiquitin protein ligase 2)
- Ctsd (cathepsin D)
- Gnptab (N-acetylglucosamine-1-phosphate transferase, alpha and beta subunits)
- Tecpr2 (tectonin beta-propeller repeat containing 2)
- Uchl3 (ubiquitin carboxyl-terminal esterase L3 (ubiquitin thiolesterase))
- Ube4b (ubiquitination factor E4B)
- Lpo (lactoperoxidase)
- Borcs7 (BLOC-1 related complex subunit 7)
- Pla2g6 (phospholipase A2, group VI)
- Pycr2 (pyrroline-5-carboxylate reductase family, member 2)
- Dock3 (dedicator of cyto-kinesis 3)
